Organism: Homo sapiens
Source: Alliance of Genome Resources disease annotations
Evidence codes: IEA electronic annotation; IEP expression pattern

Associated genes (2):
- FAS (Fas cell surface death receptor): marker, IEP PMID:9990333
- LAMP2 (lysosome associated membrane protein 2): implicated via orthology, IEA based on Lamp2 (Rno)

Further genes annotated to more specific terms (19):
MUC1, IL10, CCL5, IL1RN, IFNG, TLR9, IRF1, TNC, CCL11, ICAM1, IL13, PLA2G2A, CCL13, TLR4, MUC4, LCK, IL4R, CCL7, MUC2

Disease: chronic conjunctivitis
Long term inflammation of the conjunctiva, caused by a variety of agents.
Identifier: DOID:2475
Parent terms: is a conjunctivitis
Child terms with annotated genes: allergic conjunctivitis (19)
